# X-linked Aarskog syndrome

Organism: Saccharomyces cerevisiae S288C
Source: Alliance of Genome Resources disease annotations
Evidence codes: IEA electronic annotation

A syndromic X-linked intellectual disability affects a person's height, muscles, skeleton, genitals, and appearance of the face.

Associated genes (2):
- ROM2 (Rho family guanine nucleotide exchange factor ROM2): implicated via orthology, IEA based on exc-5 (Cel)
- ROM1 (Rho family guanine nucleotide exchange factor ROM1): implicated via orthology, IEA based on exc-5 (Cel)

Identifier: DOID:6683
Synonyms: Greig's syndrome
Parent terms: is a syndromic X-linked intellectual disability; is a X-linked recessive disease; is a Aarskog syndrome
